Organism: Mus musculus (genes given as human orthologs)
Source: Harmonizome dataset WikiPathways Pathways 2014
Set type: pathway

Genes (9):
ABCC1, ABCG2, APC, CES1, CES2, ABCC2, UGT1A6, BCHE, UGT1A1

Set: Irinotecan Pathway(Mus musculus)
Link: http://www.wikipathways.org/instance/WP475_r69144
